GO term: phosphotransferase activity, for other substituted phosphate groups
Species: Candida parapsilosis CDC317
Database: Gene Ontology annotations
Description: Catalysis of the transfer of a substituted phosphate group, other than diphosphate or nucleotidyl residues, from one compound (donor) to a another (acceptor).
Identifier: GO:0016780
Parent terms: is a transferase activity, transferring phosphorus-containing groups
Child terms with annotated genes: phosphatidyltransferase activity (1); mannose-ethanolamine phosphotransferase activity (1)
Aspect: molecular function
Evidence codes: IEA electronic annotation

Genes annotated directly: enables, IEA (5):
- ALG7 (UDP-N-acetylglucosamine--dolichyl-phosphate N-acetylglucosaminephosphotransferase)
- CHO1 (CDP-diacylglycerol-serine O-phosphatidyltransferase)
- CPAR2_109550 (cardiolipin synthase)
- CPAR2_500260 (CDP-diacylglycerol--inositol 3-phosphatidyltransferase)
- CPAR2_703140 (bifunctional diacylglycerol cholinephosphotransferase/ethanolaminephosphotransferase)

Further genes annotated to more specific terms (2):
GPI7 CPAR2_302800
